GO term: Glc2Man9GlcNAc2 oligosaccharide glucosidase activity
Species: Sus scrofa
Database: Gene Ontology annotations
Description: Catalysis of the reaction: Glc(2)Man(9)GlcNAc(2)-[protein] + H2O = GlcMan(9)GlcNAc(2)-[protein] + beta-D-glucopyranose.
Identifier: GO:0106407
Parent terms: is a alpha-glucosidase activity
Aspect: molecular function
Evidence codes: IEA electronic annotation; ISS sequence or structural similarity

Genes annotated directly (1):
- GANAB (glucosidase II alpha subunit): enables, IEA; ISS
